# positive regulation of cytosolic calcium ion concentration involved in egg activation

Organism: Bos taurus
Source: Gene Ontology annotations
Aspect: biological process
Evidence codes: IBA biological aspect of ancestor; IEA electronic annotation

The process that increases the concentration of calcium ions in the cytosol after fertilization or the physiological activation of an egg.

Genes annotated directly (1):
- PLCZ1 (phospholipase C zeta 1): involved in, IEA; IBA

Identifier: GO:0060470
Synonyms: elevation of cytosolic calcium ion concentration involved in egg activation
Parent terms: is a positive regulation of cytosolic calcium ion concentration; part of egg activation
